# acireductone dioxygenase [iron(II)-requiring] activity (GO:0010309)

Organism: Homo sapiens
Source: miEAA, GO Annotations indirect mature

microRNAs (8):
- hsa-miR-142-5p
- hsa-miR-193b-3p
- hsa-miR-26b-5p
- hsa-miR-340-5p
- hsa-miR-4778-3p
- hsa-miR-5590-3p
- hsa-miR-6816-3p
- hsa-miR-711
